# 3-(3-hydroxyphenyl)propionate hydroxylase activity

Organism: Escherichia coli K-12
Source: Gene Ontology annotations
Aspect: molecular function
Evidence codes: EXP inferred from experiment; IBA biological aspect of ancestor; IDA direct assay; IEA electronic annotation

Catalysis of the reaction: 3-(3-hydroxyphenyl)propionate + NADH + oxygen + H+ = 3-(2,3-dihydroxyphenyl)propionate + NAD+ + H2O.

Genes annotated directly (1):
- mhpA (3-(3-hydroxyphenyl)propanoate hydroxylase): enables, IDA PMID:31811039; EXP PMID:3531186; IEA; IBA

Identifier: GO:0008688
Parent terms: is a oxidoreductase activity, acting on paired donors, with incorporation or reduction of molecular oxygen, NAD(P)H as one donor, and incorporation of one atom of oxygen
